ZNF683 (zinc finger protein 683)
Homo sapiens, ChEA3 tissue library, innate immunity

Content: genes co-expressed with the factor in samples of this tissue

Co-expressed genes (300):
MTCO2P33, ADAM6, RPL21P106, RP11-1360M22.2, RP1-207H1.2, ELOCP20, RP11-810K23.6, RP11-93O14.1, AC104978.1, ELOCP28, RP5-828K20.1, RAD1P2, SAMD11P1, TNPO1P2, ENPP7P6, TNPO1P3, RP11-950K24.2, ZNF962P, ZNF488, TCEA1P4, RP4-535B20.2, RPS26P47, RP11-58K22.2, ATP5MGP3, ZNF355P,
LMAN1L, CBLN4, IL3, RP11-3D23.1, ILDR1, RP11-216N14.7, RP11-468E2.6, IGKV4-1, RP11-673D15.7, TRAF6P1, UBA52P5, DNAH8, MLYCD, AP002884.2, SEL1L2, CENPCP1, IGHJ2, RP11-643G16.4, RP11-369K16.1, AC098614.2, RPS7P7, DAOA, RP11-123C21.2, GAPDHP42, FANCC,
RP11-894J14.5, CCT8P1, PPP1R2P1, RP11-6L6.2, CCNP, NTAN1P2, PSORS1C1, MUC15, CGA, PIN4P1, RPS11P7, H4C16, RP11-355O1.7, ZBTB8OSP2, IGHV4-34, RPS10P14, CH17-296N19.1, CTC-421K24.1, RPS16P5, RSPH14, GINS3, MEIKIN, PRKXP1, RPS18P9, TRIM60,
EEF1DP2, SLC35F4, GRAP2, ABCD2, CENPC, UVSSA, MKRN2OS, C11orf65, RPL23AP37, PTCD2, PABPC1P3, BLK, HNRNPCP4, TSTD3P, TSSK6, ABHD6, PIWIL1, RP11-567M21.3, RP11-466F5.6, RPL5P5, BAG5, ZNF417, CNTNAP3, C6orf163, RP11-553N16.1,
MFSD2B, RP11-244J10.1, METTL21EP, RP11-302B13.5, RPA1, GGT7, NIPSNAP3B, DUSP18, LDAH, C4orf17, RHOXF2, LIAS, FMO9P, LRTM3, KLF2P2, SRP54-AS1, ZNF271P, HNF1A, AC073072.1, RP3-393P12.1, RP11-118H4.1, CHIC1, HNRNPA1P4, TBX21, CTD-2124B8.2,
RPL23AP74, GTF2IP11, NUCKS1P1, ZNF252P, TTLL10, YAE1, EIF5AP2, CTD-2583A14.11, PEX3, CTB-133G6.1, ADAMTS7P4, PWWP2A, PPP1R3G, POLH, ARHGEF38, NCR3, SNX31, S1PR5, SSX7, CCDC138, RP11-244E17.1, FRMPD2, STKLD1, RP11-343H5.4, WNT9B,
SLAMF6, SLC22A11, RP11-492D6.3, GORASP1, LINC00933, CHODL, PEX11B, LBX2, RAF1, C2orf42, RP11-390M11.1, SPIN3, C10orf88, RP11-407P18.1, ADGRF3, RP1-199J3.5, ZNF812P, ZNF507, POLG2, POC5, CCDC141, SHLD1, VWA2, GLIPR1L1, OR1AB1P,
TRMT13, SOX30, TANGO6, TAF9BP1, NAIF1, RP5-994D16.12, LRRFIP1P1, CHRM2, HNF4G, UNGP1, PTPN4, AOC4P, IGHV4-31, SOWAHD, ASB15, SIRT3, TRIM46, POTEH, KCNRG, CD19, PLN, ABC7-42418200C9.1, PIGO, FCRLA, MRGPRX3,
RP11-1109M24.14, MBLAC1, RBM41, RP11-203F10.6, ANKUB1, CALHM1, G6PC1, LGR6, PCED1B, CTD-2207O23.3, BICDL2, LTN1, RPL30P11, WFDC8, AC133965.1, STOML1, RNF6, RP11-777J24.1, CSK, EFNA4, ZNF540, CFAP52, TRAF6, USP51, EXO5,
FAN1, TMEM210, TP53, IGHJ4, PGAP2, FCRL5, PLA2G4E, FMO5, VCF1, WDR53, ZNF587P1, FAM180A, RPSAP49, NUDT22, ZNF717, DHX37, RP11-386I23.1, RP11-627K11.1, MFSD11, ANKRD23, ENPP7P8, TEX11, XXBAC-BPG181B23.6, USP29, RHOXF2B,
CTSLP2, CDC40, NLRC5, APOD, ZNF695, MS4A1, RGSL1, AC063976.7, OTUD6A, SCN7A, ZPBP2, TSEN54, SEC24C, ZNF623, SLC25A21, PSMF1, RASSF9, NDUFB4P11, DET1, AL049794.1, BCAS4, CYBC1, FBXO4, GMPPA, LHX4,
RP11-460N11.2, MESP2, TEX15, SGSM3, SHC1P2, C1orf159, CIPC, DPY19L2, MORC2, ZNF860, CES2, RBM23, HYAL4, IGKJ2, FGF9, ZNF814, CPB1, WTAPP1, ZNF142, LSM11, IVD, DIAPH3, TMPPE, P2RX6, CTD-2651B20.5
